GOBP_REGULATION_OF_TERMINATION_OF_RNA_POLYMERASE_II_TRANSCRIPTION
Mus musculus, MSigDB 2026.2.Mm, GO biological process

regulation of termination of RNA polymerase II transcription

Exact source: GO:1904594

Members (7):
- Prr3 (proline-rich polypeptide 3)
- Scaf4 (SR-related CTD-associated factor 4)
- Ppp1r10 (protein phosphatase 1, regulatory subunit 10)
- Wnk1 (WNK lysine deficient protein kinase 1)
- Ppp1ca (protein phosphatase 1 catalytic subunit alpha)
- Setx (senataxin)
- Scaf8 (SR-related CTD-associated factor 8)
